Relations of Homo sapiens PTGFR in MSigDB transcription factor motif sets, through Pathway Commons

PTGFR has its expression controlled by MECOM; PAX4; SREBF1; TCF3.